GO term: mannosyl-oligosaccharide 1,2-alpha-mannosidase activity
Species: Dictyostelium discoideum
Database: Gene Ontology annotations
Description: Catalysis of the hydrolysis of the terminal (1->2)-linked alpha-D-mannose residues in an oligo-mannose oligosaccharide.
Identifier: GO:0004571
Parent terms: is a mannosyl-oligosaccharide mannosidase activity
Aspect: molecular function
Evidence codes: IBA biological aspect of ancestor; IEA electronic annotation

Genes annotated directly (1):
- DDB_G0277051 (glycoside hydrolase family 47 protein): enables, IEA

Genes annotated directly: enables, IEA; IBA (5):
- DDB_G0268754 (glycoside hydrolase family 47 protein)
- DDB_G0284393 (glycoside hydrolase family 47 protein)
- DDB_G0292918 (glycoside hydrolase family 47 protein)
- DDB_G0284391 (glycoside hydrolase family 47 protein)
- DDB_G0284395 (glycoside hydrolase family 47 protein)
